# Hypolipoproteinemia

Organism: Homo sapiens
Source: Enrichr library Rare Diseases GeneRIF ARCHS4 Predictions
Set type: genes associated with a disease
Resource: https://www.ncbi.nlm.nih.gov/gene/about-generif

Genes (200):
TF ASGR1 SLC22A7 SLC22A1 F10 SERPIND1 PCYT2 F7 SLC12A4 OTC C1RL MTTP H6PD CYP2C18 C4A PAH HSD17B6 UGT2B4 ABCG5 BHMT2 F11 PCK1 ASL HPN MLXIPL
G6PC1 ITIH1 NOMO1 CFHR5 AOX1 TMEM82 RNF128 MTND4P20 CREB3L3 ACSM5 HMGCS2 HPD NAT2 SERPINA4 TMEM37 APOC1 GLYCTK GLUD1 C3 TM4SF5 FGA HP SLC39A14 SLCO1B1 ATRN
RP11-903H12.5 ADH6 SERPINA11 UGT2B10 SLC28A1 INHBC F2 SLCO2B1 LAMP1 C4B HNMT IL13RA1 F9 F5 TGOLN2 BAAT ACAA1 C6 FGG AFM CFI APOH CYP2C9 RBP4 CPB2
KHNYN EHHADH FGL1 NR1I2 SELENOP ARG1 HNF4A ANG SLC5A9 HAO1 PROC ADH1A MGAT4B HPR TMBIM1 CES2 C5 APOA5 A1CF C2 ITIH3 SLC25A47 MST1P2 TMT1A ABCG8
AGFG2 FGFR4 GNS AADAC APOC2 ABCC6 CPN1 C2orf72 C8A ACSS2 PRODH2 KNG1 CFB FMO5 CYP4F12 SAA4 MBL2 CYP2C8 A2M ALDH4A1 RP11-407N17.3 ORM2 RETSAT PLA2G12B GJB1
SERPINA7 VTN SEC16B C8B CP HGFAC FTCD P4HB MST1 HYAL1 RRBP1 AGT C1S SNTB1 POR SERPINF2 IGFBP1 ASGR2 APOC4-APOC2 ALB PC HPX NR1H4 PROS1 AHSG
RGN MAT1A ENTPD5 EPHX1 FGB CYP27A1 SERPINA1 ITIH4 C4BPA OAF SLC39A5 ACOX1 NUCB1 PCK2 SLC39A7 BOK APOM SERPINF1 ITIH2 CYP4F2 SERPINC1 UGT2B7 C1orf115 NAGLU SEMA4G
UGT1A4 C4B_2 LRP5 APOC3 ADH1B AKR1C4 TDO2 PLG AMBP SLC2A2 ACSL4 APOA2 SERPINA5 DPYS SLC38A3 ABCC2 HGD APOB ORM1 KHK SULT2A1 RAB17 ACOX2 SMLR1 AGXT
